Organism: Homo sapiens
Source: Harmonizome dataset GO Biological Process Annotations 2025
Set type: biological process
Association: gene-biological process associations from curated gene annotations
Measurement: association by literature curation

Genes (9):
DHPS, HDAC10, HDAC6, NPR2, PAOX, SAT2, SATL1, SLC38A1, SRMS

Gene list: spermidine metabolic process
The chemical reactions and pathways involving spermidine, N-(3-aminopropyl)-1,4-diaminobutane. (Gene Ontology, GO_0008216)
Link: http://amigo.geneontology.org/amigo/term/GO:0008216
